microRNA set: GO2000352 negative regulation of endothelial cell apoptotic process
Species: Homo sapiens
Database: miEAA, miRWalk GO mature

microRNAs (17):
hsa-miR-1-3p, hsa-miR-124-3p, hsa-miR-125a-5p, hsa-miR-125b-5p, hsa-miR-126-3p, hsa-miR-132-3p, hsa-miR-16-5p, hsa-miR-19b-1-5p, hsa-miR-200b-3p, hsa-miR-21-5p, hsa-miR-218-5p, hsa-miR-24-3p, hsa-miR-26b-5p, hsa-miR-29a-3p, hsa-miR-335-5p, hsa-miR-424-5p, hsa-miR-92a-3p
